# HP_DECREASED_CIRCULATING_C_PEPTIDE_CONCENTRATION

Organism: Homo sapiens
Source: MSigDB 2026.2.Hs, Human Phenotype Ontology

Decreased circulating C-peptide concentration. The concentration of C-peptide in the blood circulation is below the lower limit of normal. []

Members (9):
- ABCC8 (ATP binding cassette subfamily C member 8)
- CD274 (CD274 molecule)
- CNOT1 (CCR4-NOT transcription complex subunit 1)
- GCK (glucokinase)
- INS (insulin)
- KCNJ11 (potassium inwardly rectifying channel subfamily J member 11)
- NAB2 (NGFI-A binding protein 2)
- PDX1 (pancreatic and duodenal homeobox 1)
- STAT6 (signal transducer and activator of transcription 6)

Exact source: HP:0030795
